Organism: Homo sapiens
Source: Probes & Drugs

Targets (4):
- GAA (alpha glucosidase): biochemical pActivity 4.75
- POLB (DNA polymerase beta): biochemical pActivity 4.1
- RECQL (RecQ like helicase): biochemical pActivity 4.45
- RORC (RAR related orphan receptor C): biochemical pActivity 4.45

Compound: SULOCHRIN
